# neuron projection

Organism: Canis lupus familiaris
Source: Gene Ontology annotations
Aspect: cellular component
Further genes annotated only to more specific terms: 668
Evidence codes: IBA biological aspect of ancestor; IEA electronic annotation; ISS sequence or structural similarity

A prolongation or process extending from a nerve cell, e.g. an axon or dendrite.

Genes annotated directly (7):
- CLN3 (CLN3 lysosomal/endosomal transmembrane protein, battenin): located in, IEA; ISS
- GRP (gastrin releasing peptide): located in, ISS; IEA
- PSEN1 (presenilin 1): located in, IEA; ISS
- RAB13 (RAB13, member RAS oncogene family): located in, ISS
- RAPGEF2 (Rap guanine nucleotide exchange factor 2): located in, ISS
- SMN (survival motor neuron): located in, ISS; IEA
- SV2A (synaptic vesicle glycoprotein 2A): is active in, IBA; IEA | located in, IEA

Genes annotated directly: located in, IEA (116):
- A0A8I3MU88
- ABI1 (abl interactor 1)
- ACOT7 (acyl-CoA thioesterase 7)
- ADAM21 (ADAM metallopeptidase domain 21)
- ADCYAP1 (adenylate cyclase activating polypeptide 1)
- AMIGO1 (adhesion molecule with Ig like domain 1)
- ANKS1A (ankyrin repeat and sterile alpha motif domain containing 1A)
- APP (amyloid beta precursor protein)
- ATCAY (ATCAY kinesin light chain interacting caytaxin)
- ATF4 (activating transcription factor 4)
- ATP13A2 (ATPase cation transporting 13A2)
- ATP7A (ATPase copper transporting alpha)
- AURKA (aurora kinase A)
- BCL11B (BCL11 transcription factor B)
- BRAF (B-Raf proto-oncogene, serine/threonine kinase)
- CALB1 (calbindin 1)
- CALB2 (calbindin 2)
- CDH13 (cadherin 13)
- CDK5R1 (cyclin dependent kinase 5 regulatory subunit 1)
- CNR2 (cannabinoid receptor 2)
- CNTN2 (contactin 2)
- CPEB1 (cytoplasmic polyadenylation element binding protein 1)
- CPEB2 (cytoplasmic polyadenylation element binding protein 2)
- DBN1 (drebrin 1)
- DCTN1 (dynactin subunit 1)
- DCX (doublecortin)
- DIAPH1 (diaphanous related formin 1)
- DIP2A (disco interacting protein 2 homolog A)
- DIP2B (disco interacting protein 2 homolog B)
- DLG1 (discs large MAGUK scaffold protein 1)
- DLG2 (discs large MAGUK scaffold protein 2)
- DLG4 (discs large MAGUK scaffold protein 4)
- DNAAF4 (dynein axonemal assembly factor 4)
- DVL1 (dishevelled segment polarity protein 1)
- EPHA8 (EPH receptor A8)
- FAT3 (FAT atypical cadherin 3)
- FLRT1 (fibronectin leucine rich transmembrane protein 1)
- FMR1 (Fragile X messenger ribonucleoprotein 1)
- FXR1 (FMR1 autosomal homolog 1)
- FXR2 (FMR1 autosomal homolog 2)
- GLRA1 (glycine receptor alpha 1)
- GNA12 (G protein subunit alpha 12)
- GPR158 (G protein-coupled receptor 158)
- GPR179 (G protein-coupled receptor 179)
- GRIN2A (glutamate ionotropic receptor NMDA type subunit 2A)
- GRIN3A (glutamate ionotropic receptor NMDA type subunit 3A)
- GRM1 (glutamate metabotropic receptor 1)
- GRM2 (glutamate metabotropic receptor 2)
- HDAC6 (histone deacetylase 6)
- HOMER1 (homer scaffold protein 1)
- HSPG2 (heparan sulfate proteoglycan 2)
- IGSF9 (immunoglobulin superfamily member 9)
- IQGAP1 (IQ motif containing GTPase activating protein 1)
- KIF5B (kinesin family member 5B)
- L1CAM (L1 cell adhesion molecule)
- LOC479600 (beta-catenin-interacting protein 1)
- LOC483087 (disks large homolog 3-like)
- LRRK2 (leucine rich repeat kinase 2)
- MACO1 (macoilin 1)
- MAP2 (microtubule associated protein 2)
- MAP4 (microtubule associated protein 4)
- MAP7D2 (MAP7 domain containing 2)
- MAPK8IP1 (mitogen-activated protein kinase 8 interacting protein 1)
- MAPT (microtubule associated protein tau)
- MAST1 (microtubule associated serine/threonine kinase 1)
- MCHR1 (melanin concentrating hormone receptor 1)
- MCHR2 (melanin concentrating hormone receptor 2)
- MPST (mercaptopyruvate sulfurtransferase)
- MYO1D (myosin ID)
- NCDN (neurochondrin)
- NEFL (neurofilament light chain)
- NEU4 (neuraminidase 4)
- NF2 (NF2, moesin-ezrin-radixin like (MERLIN) tumor suppressor)
- NMB (neuromedin B)
- NOTCH3 (notch receptor 3)
- NRCAM (neuronal cell adhesion molecule)
- NRSN2 (neurensin 2)
- OPRK1 (opioid receptor kappa 1)
- PARK7 (Parkinsonism associated deglycase)
- PCSK2 (proprotein convertase subtilisin/kexin type 2)
- PLPPR1 (phospholipid phosphatase related 1)
- POU4F1 (POU class 4 homeobox 1)
- PRKN (parkin RBR E3 ubiquitin protein ligase)
- PTGS2 (prostaglandin-endoperoxide synthase 2)
- PTPRF (protein tyrosine phosphatase receptor type F)
- RAB21 (RAB21, member RAS oncogene family)
- RAB39B (RAB39B, member RAS oncogene family)
- RAC3 (Rac family small GTPase 3)
- RAP1A (RAP1A, member of RAS oncogene family)
- RELN (reelin)
- RGS6 (regulator of G protein signaling 6)
- RGS7 (regulator of G protein signaling 7)
- RGS9 (regulator of G protein signaling 9)
- RIC3 (RIC3 acetylcholine receptor chaperone)
- RIT2 (Ras like without CAAX 2)
- SCGN (secretagogin, EF-hand calcium binding protein)
- SHANK1 (SH3 and multiple ankyrin repeat domains 1)
- SHANK3 (SH3 and multiple ankyrin repeat domains 3)
- SLC12A2 (solute carrier family 12 member 2)
- SLC30A3 (solute carrier family 30 member 3)
- SLC32A1 (solute carrier family 32 member 1)
- SLC4A8 (solute carrier family 4 member 8)
- SLC6A3 (solute carrier family 6 member 3)
- STAU1 (staufen double-stranded RNA binding protein 1)
- STAU2 (staufen double-stranded RNA binding protein 2)
- STMN1 (stathmin 1)
- STX4 (syntaxin 4)
- SV2B (synaptic vesicle glycoprotein 2B)
- SYT11 (synaptotagmin 11)
- TAOK2 (TAO kinase 2)
- TENM1 (teneurin transmembrane protein 1)
- TH (tyrosine hydroxylase)
- TNN (tenascin N)
- TPH1 (tryptophan hydroxylase 1)
- TRPV1 (transient receptor potential cation channel subfamily V member 1)
- UBB (ubiquitin B)

Genes annotated directly: is active in, IBA | located in, IEA (56):
- ANKRD27 (ankyrin repeat domain 27)
- BBS2 (Bardet-Biedl syndrome 2)
- BBS7 (Bardet-Biedl syndrome 7)
- C9orf72 (C9orf72-SMCR8 complex subunit)
- CADM1 (cell adhesion molecule 1)
- CDH2 (cadherin 2)
- CHAT (choline O-acetyltransferase)
- CHL1 (cell adhesion molecule L1 like)
- CPEB3 (cytoplasmic polyadenylation element binding protein 3)
- CPEB4 (cytoplasmic polyadenylation element binding protein 4)
- CRHR1 (corticotropin releasing hormone receptor 1)
- DLG3 (discs large MAGUK scaffold protein 3)
- DTNBP1 (dystrobrevin binding protein 1)
- FAM107A (family with sequence similarity 107 member A)
- GIT1 (GIT ArfGAP 1)
- GPR149 (G protein-coupled receptor 149)
- IFT20 (intraflagellar transport 20)
- IGSF9B (immunoglobulin superfamily member 9B)
- INPP5K (inositol polyphosphate-5-phosphatase K)
- KLHL14 (kelch like family member 14)
- LIMK1 (LIM domain kinase 1)
- LOC119865728 (stathmin-3-like)
- NCAM1 (neural cell adhesion molecule 1)
- NCAM2 (neural cell adhesion molecule 2)
- NPBWR1 (neuropeptides B and W receptor 1)
- NPY1R (neuropeptide Y receptor Y1)
- NPY4R (neuropeptide Y receptor Y4)
- NPY5R (neuropeptide Y receptor Y5)
- NRSN1 (neurensin 1)
- OPRD1 (opioid receptor delta 1)
- OPRM1 (opioid receptor mu 1)
- PACRG (parkin coregulated)
- PCSK1 (proprotein convertase subtilisin/kexin type 1)
- PICK1 (protein interacting with PRKCA 1)
- PRLHR (prolactin releasing hormone receptor)
- PTGS1 (prostaglandin-endoperoxide synthase 1)
- RGS11 (regulator of G protein signaling 11)
- RPH3A (rabphilin 3A)
- RTN1 (reticulon 1)
- RTN2 (reticulon 2)
- RTN3 (reticulon 3)
- RTN4 (reticulon 4)
- SLC12A5 (solute carrier family 12 member 5)
- SLC6A4 (solute carrier family 6 member 4)
- SSTR1 (somatostatin receptor 1)
- SSTR2 (somatostatin receptor 2)
- SSTR3 (somatostatin receptor 3)
- SSTR5 (somatostatin receptor 5)
- STMN2 (stathmin 2)
- STMN3 (stathmin 3)
- STMN4 (stathmin 4)
- TENM2 (teneurin transmembrane protein 2)
- TENM3 (teneurin transmembrane protein 3)
- TENM4 (teneurin transmembrane protein 4)
- TPH2 (tryptophan hydroxylase 2)
- VIP (vasoactive intestinal peptide)

Genes annotated directly: is active in, IBA (18):
- ANK1 (ankyrin 1)
- ANK3 (ankyrin 3)
- CACNA1B (calcium voltage-gated channel subunit alpha1 B)
- CACNA1I (calcium voltage-gated channel subunit alpha1 I)
- CMKLR2 (chemerin chemokine-like receptor 2)
- CNTN4 (contactin 4)
- CYFIP2 (cytoplasmic FMR1 interacting protein 2)
- GRIN1 (glutamate ionotropic receptor NMDA type subunit 1)
- INPP5J (inositol polyphosphate-5-phosphatase J)
- KCNN3 (potassium calcium-activated channel subfamily N member 3)
- KIF17 (kinesin family member 17)
- NAPEPLD (N-acyl phosphatidylethanolamine phospholipase D)
- OCRL (OCRL inositol polyphosphate-5-phosphatase)
- PTGDR2 (prostaglandin D2 receptor 2)
- RGS7BP (regulator of G protein signaling 7 binding protein)
- RGS9BP (regulator of G protein signaling 9 binding protein)
- STMND1 (stathmin domain containing 1)
- TMIGD1 (transmembrane and immunoglobulin domain containing 1)

Genes annotated directly: is active in, IEA (5):
AP3B2, CD2AP, KCNQ1, NPR2, VPS13A

Identifier: GO:0043005
Synonyms: neuron process; neuron protrusion; neuronal cell projection
Parent terms: is a plasma membrane bounded cell projection
Child terms with annotated genes: axon (381); dendrite (361); stereocilium (43); neuron projection membrane (36); neuron projection terminus (65); neuron spine (87); rod spherule (1); kinocilium (8); dendritic tree (362); Lewy neurite (1); photoreceptor cell cilium (85); neuron projection cytoplasm (48); proximal neuron projection (2)
